Organism: Homo sapiens
Source: Harmonizome dataset Allen Brain Atlas Adult Human Brain Tissue Gene Expression Profiles
Set type: tissue
Association: gene-tissue associations by differential expression of gene across tissues
Measurement: gene expression by microarray

High expression (179):
LOC100133150, SACK1D, CBX7, SLC38A11, SLCO4A1, FES, CRHR2, IFT172, PTGS1, RAI1, TDRD1, STEAP2, RTKN2, LOC283788, LOC440895, HIC2, PRB2, OR52K2, SLC35E2B, LOC730234, HDDC3, GCC2, NCKIPSD, KRTDAP, GOLGA6L9,
COX7A1, TRIM51EP, PLXDC1, HLF, LOC401357, DPP4, FIZ1, PIP4K2C, NLRP3, EIF4E1B, RERE, UGGT2, GAS7, LY6D, BTBD8, SGCG, FBXO33, MYBBP1A, TRPM2, ATG16L2, XKR9, STOX2, PJVK, MCF2L2, IER5,
DNAJB14, POTEF, NIPAL2, PNMA3, BOD1L1, ROCK2, OR2L3, RFX8, PUS1, HIVEP2, PCDH7, MOSMO, RANBP2, TDO2, TRIM51G, ZSCAN12, P4HTM, MAT2B, FAM168B, DNAH1, SLC25A25, KRR1, ZBTB17, CUL9, MAP3K13,
FCRLB, ATP2B3, HTR1F, LUZP1, MAEL, GPR21, KCNS1, WDPCP, FBLN7, ANKRD62, THBS3, SOST, BHLHE40, STAT4, ATP6V1B1, RAD51AP2, STK36, ACTR1B, PLEKHM2, RNF220, ACRV1, GLS, RHBDL3, CDKL1, VCX,
VIPR2, RTEL1, SLC16A7, MYSM1, ZNF365, ADAM32, CHGA, MIR600HG, NPAS1, PPL, CICP22, MET, HDAC4, LYSMD4, PTH2R, SLC25A12, DPY19L2, KREMEN1, CTNNAL1, CAMK2G, NCOR2, ANKRD37, TAS2R9, SH3RF2, SMARCC2,
KCNH4, NXNL2, FAM217B, PCNT, TNNC2, INSL5, TEX29, MIAT, KIAA0930, STKLD1, CTSA, FAM3C, SYCP2, STAC2, BID, VCX2, VPS13D, TCOF1, TAS2R10, RPS6KC1, ITPK1, DDHD2, LINC01001, PLEKHA1, HHIPL2,
GOLGA6L5P, LRRC20, KLHDC9, F8A1, NR3C2, FAM86DP, MATN4, MCRS1, SLU7, TAF4B, SLC29A1, AVPI1, ANKRD26, SRL, PRRT3, FAM234B, OR2L2, RNF208, EFCAB5, NPHP4, SERTAD4, VILL, TAF1D, WNT2B, HECW2,
CHAF1A, FGF12, SBNO2, IL36B

Low expression (430):
MASP1, TRAF3IP2, ZNF229, PSME1, ERLIN2, FGGY, BPIFB3, ZNF93, NKAIN4, LOC439933, LMNTD2, NECTIN2, H2BC10, MIR99AHG, ARHGAP5-AS1, PRMT6, SLC44A3, DCAF4L2, CD99, LRRC36, LCA5L, FMO5, S100A16, EMP3, FXYD1,
APOE, RIBC1, MPZL1, PRR5-ARHGAP8, TLCD1, TTR, PCDHGC3, PPIB, CNN3, POFUT1, DPH5, TUBB2B, COMP, SLC2A10, FABP5P3, AXL, NANP, CALCR, HCK, H2AC16, HCG9, EFEMP1, ARHGEF40, FABP5, EPHX2,
SUGCT, IL17RB, DBI, PPARA, PLSCR4, NEDD4, ZNF701, PGM5-AS1, IL17RD, C12orf60, SYCE3, ACOX2, TRIL, GPR143, H2BC14, STK17A, MYOZ1, TTPA, POLR2J, SLC2A9, PLIN5, NUDT7, RAB8A, ATP1B2, CT45A6,
GCK, BCL7C, PRRX1, ALDH9A1, ATP1B4, S100A13, ST20, GSTM2P1, PLD2, LOC100131294, B3GALT5-AS1, NECAP2, SRPX2, CGAS, CRYBG2, RHPN2, TGFBI, ACSF2, C6orf52, EDNRB, SCUBE2, C1orf54, ZNF788P, CD302, FAM74A1,
CFAP47, PLEKHO2, DLL4, RAVER2, PYGO1, H2BC9, SLC16A9, APOM, DNAI2, SLC22A6, IFI27L2, NEUROG2, GJA1, CIB2, LGALS7, GLI1, WTIP, MLC1, TMT1A, CCN4, BCL2A1, CST6, ELOVL2, ARHGEF35, H2BC4,
EPHX1, MESD, S100A2, GCGR, TSPAN2, CCDC8, LINC00886, PRTG, INTS12, SMO, BCHE, IL33, NPFFR1, FOLR1, APOBEC3F, ZNF610, LRRC37A6P, MAPKAPK3, MYL6, NSMCE1, FBP1, RSPH14, SMIM30, H2BC3, OTOS,
HVCN1, MCMDC2, ZNF311, LPAR4, TRIP6, SDC2, NFATC1, MYH15, CWC15, LGR4, VMAC, OAZ3, FAH, TMEM220, RPN2, GPR39, PTPRZ1, IFT88, UTY, MARCO, H2BC17, TRIM16, GPR137B, SULT1C4, TGIF1,
S1PR1, PLIN1, RD3, DENND2C, MGST1, PLTP, HSPB7, VAMP5, ARHGEF5, FZD1, RAB13, LOC391722, SCT, LOC100240735, ZNF90, CHDH, H2BC26, F11, SYPL2, DAPL1, CCDC80, ZNF521, STMND1, CST7, PCK2,
LYPD2, HOXA2, FKBP10, OSTC, RNF135, STK32B, RAX, BAG3, NTN1, CCL5, TAS1R1, RUFY1, SGCB, YBX1, TCF7L1, SYT9, PHF10, MTMR8, GRID2, DDAH2, PLCD3, TMSB15A, MUL1, KCNJ16, ICAM3,
GIP, H2AB1, C16orf89, LRRN1, TRIM6, SUCO, TIMP1, RAB34, C6orf132, MT1F, GATA4, TIMP4, NRL, ASPH, NOP14-AS1, PLCD1, HPDL, LRRC3B, MEGF11, SERF2, LINC00471, FKBP14, SPRYD4, LINC00977, NXN,
AGT, SOS1, LOC554207, RNU12-2P, TSPAN18, ANXA2, LYPLAL1, OR4P4, SLC5A5, PSMA3, CIRBP-AS1, IFT52, TEAD1, BTBD17, SPDYA, CCDC163, VSX1, CA12, VANGL2, XPNPEP2, MOB3A, AK4, C3orf70, PDLIM3, NFE2,
SPMIP4, ZNF841, GPN1, PLPP3, MXRA8, GNA12, C16orf54, MAGEA8, GRTP1, POLR2L, HOXB3, CCDC85C, ADI1, GATM, FXN, TTLL10, ZMAT1, PPP2R1B, MIR9-1HG, NGF, H2BC11, ERC1, SSPN, PDE5A, RPL39,
NHERF1, TST, PCBD1, IL26, SPRED3, ONECUT1, PON3, MARCHF3, ANXA2P1, EOMES, NUP37, LMAN2L, FBXL8, POU4F1, MCOLN3, POLR2J2, SUMF1, NOL7, GPR37L1, SKAP1, ELAC1, IL4I1, TIMM8B, TRABD2B, CABP7,
ZBTB37, ZNF157, SPI1, ZFAND6, ABLIM3, NCAPH, CCDC178, CYB5R1, LINC00261, ADRA2B, CHST7, KRT17P5, FAM181A, DBX2, AQP5, H4C8, ITGAL, CNMD, ZNF572, RUVBL1, ACSM5, H2BC7, TBCA, LILRB1, SCML4,
RYR1, BTNL8, COL1A1, MTARC1, ZNF678, DHRSX, ANKFN1, ZNF665, CETN3, LINC01120, LYPD1, APOC4, CFAP68, FIBIN, CADM1, SPMIP8, FAAP24, RIT1, NTF3, FBXW8, PRKG1, H2AC1, AHNAK, TMC5, KIF26B,
RAB29, BBOX1, ASPG, LFNG, TMEM164, BCLAF3, DYNLT1, VAT1L, REM2, ZNF844, ZNF285, SLC43A3, PRDX1, KLKB1, SNRPF, PTN, PLA2G12A, TXLNGY, H2BC13, DNAJC3, SLC8B1, H2BC6, TEKTL1, PIGF, FGFBP1,
ARHGAP12, LINGO4, PPP2R3B, PIPOX, SAMD9L, PRSS45P, CCNJL, PYGM, RBP1, ARHGEF26, SPACA5, RRAS2, DAND5, ZIC4, ECHDC3, HSD17B14, PGCKA1, PRLHR, PLA2G15, SNX18, SLC4A4, MTHFS, DRC12, C1S, PLEKHG7,
RPS26P11, MS4A6E, TTTY10, ZNF83, ZNF407-AS1

Gene list: superior occipital gyrus, left, inferior bank of gyrus
